Pyrobaculum islandicum DSM 4184: curated Gene Ontology annotations
Source: UniProt-GOA
Evidence codes: EXP inferred from experiment; IDA direct assay; ISS sequence or structural similarity

membrane (cellular component, GO:0016020)
- dpdh (D-proline dehydrogenase): located in, IDA PMID:11823469

L-malate dehydrogenase (NAD+) activity (molecular function, GO:0030060)
- mdh (Malate dehydrogenase): enables, EXP PMID:17487443

flavin adenine dinucleotide binding (molecular function, GO:0050660)
- dpdh: enables, IDA PMID:11823469

oxidoreductase activity, acting on the CH-NH group of donors (molecular function, GO:0016645)
- dpdh: enables, IDA PMID:11823469

ribonucleoside triphosphate phosphatase activity (molecular function, GO:0017111)
- Pisl_1392 (Probable inosine/xanthosine triphosphatase): enables, ISS
